Synaptosomal-associated protein 25 (SNAP25)
Therapeutic Target Database, successful target

Gene: SNAP25
Synonyms: Synaptosomal-associated 25 kDa protein; Super protein; SUP; SNAP-25; SNAP
Class: Synaptosomal vesicle fusion pore
Function: May play an important role in the synaptic function of specific neuronal systems. Associates with proteins involved in vesicle docking and membrane fusion. Regulates plasma membrane recycling through its interaction with CENPF. Modulates the gating characteristics of the delayed rectifier voltage-dependent potassium channel KCNB1 in pancreatic beta cells. t-SNARE involved in the molecular regulation of neurotransmitter release.

Drugs by highest clinical status
Approved: Botulinum Toxin Type A (inhibitor)
